protein localization to photoreceptor outer segment
Canis lupus familiaris, Gene Ontology annotations

A process in which a protein is transported to, or maintained in, a location within a photoreceptor outer segment.

Identifier: GO:1903546
Synonyms: protein localisation in photoreceptor outer segment; protein localisation to photoreceptor outer segment; protein localization in photoreceptor outer segment
Parent terms: is a protein localization to non-motile cilium
Aspect: biological process
Evidence codes: IBA biological aspect of ancestor; IEA electronic annotation

Genes annotated directly (3):
- PCARE (photoreceptor cilium actin regulator): involved in, IBA; IEA
- SPATA7 (spermatogenesis associated 7): involved in, IEA
- ZDHHC3 (zinc finger DHHC-type palmitoyltransferase 3): involved in, IEA
